Ganglioside GQ1c (d18:1/14:0)
Homo sapiens, Harmonizome dataset HMDB Metabolites of Enzymes

Link: http://www.hmdb.ca/metabolites/HMDB11948
Set type: metabolite
Association: protein-metabolite associations by manual literature curation
Measurement: association by literature curation

Genes (39):
B3GALT5 B3GNT5 CD1A CD1B CD1C CD1D CD1E CPTP GBA2 GBGT1 GLTP GLTPD2 GM2A GPAA1 LBP NPC2 PIGA PIGB PIGC PIGF PIGG PIGH PIGK PIGL PIGM
PIGN PIGO PIGP PIGQ PIGS PIGT PIGU PIGV PIGW PIGX PIGY PIGZ PLEKHA8 PLEKHA8P1
